microRNA set: OBSCN
Species: Homo sapiens
Database: miEAA, NPInter mature

microRNAs (4):
hsa-miR-127-5p, hsa-miR-342-3p, hsa-miR-370-3p, hsa-miR-377-3p
